protein transport to vacuole involved in ubiquitin-dependent protein catabolic process via the multivesicular body sorting pathway
Nakaseomyces glabratus CBS 138, Gene Ontology annotations

The process of directing proteins towards the vacuole that contributes to protein catabolism via the multivesicular body (MVB) pathway.

Identifier: GO:0043328
Synonyms: protein targeting to vacuole during ubiquitin-dependent protein breakdown via the MVB pathway; protein targeting to vacuole during ubiquitin-dependent protein degradation via the MVB pathway; protein vacuolar targeting during ubiquitin-dependent protein catabolic process via the MVB pathway; protein vacuolar targeting during ubiquitin-dependent protein catabolism via the MVB pathway; protein-vacuolar targeting during ubiquitin-dependent protein breakdown via the MVB pathway; protein-vacuolar targeting during ubiquitin-dependent protein degradation via the MVB pathway
Parent terms: is a intracellular protein transport; is a late endosome to vacuole transport via multivesicular body sorting pathway; is a protein localization to vacuole; is a establishment of protein localization to vacuole; part of ubiquitin-dependent protein catabolic process via the multivesicular body sorting pathway
Aspect: biological process
Evidence codes: IEA electronic annotation

Genes annotated directly: acts upstream of or within, IEA (11):
CAGL0D04246g CAGL0I06402g CAGL0C04719g CAGL0L09020g VPS27 CAGL0K02761g VPS24 CAGL0J04488g DID4 CAGL0H05181g SNF7
